# shoot (part 1 of 2)

Organism: Homo sapiens
Source: Harmonizome dataset TISSUES Text-mining Tissue Protein Expression Evidence Scores
Set type: tissue
Association: protein-tissue associations from automated text-mining of biomedical literature
Measurement: association by text-mining

A sending out of new growth or the growth sent out: as a stem or branch with its leaves and appendages especially when not yet mature. (BRENDA Tissue and Enzyme Source Ontology, BTO_0001243)

Genes (4374):
TAC1, CALCA, TH, NPY, NPS, ACHE, MGAM, GUSB, DNAH8, INS, CHAT, ALB, PCK2, NGF, PCK1, DMD, SST, KLK3, GAL, DBH, VIP, TRPV1, FN1, CS, CAT,
CALB1, CALB2, SOD2, MYBPC1, PVALB, GFAP, DECR1, SYP, ALPP, ALPG, ALPL, CCK, BOLL, PDYN, BDNF, NTS, BAG2, GNRH1, F2, MARCHF7, NOTCH1, MYH6, FOS, ENO2, MDH1,
MDH2, GDNF, PYGM, PYGL, PYGB, ACP3, MBP, GLUL, TPM1, PLAT, POMC, CXADR, SLC18A3, CRH, MIP, CD34, GAP43, AFP, TSC2, MYOD1, NTF3, ERBB2, CSN1S1, SPX, BCHE,
LOX, GRP, MYOG, IGF1, CD4, TTN, MSTN, CD68, MB, TACR1, NGFR, GCG, KNG1, GLB1, TNC, BCS1L, TNF, APOLD1, TGFB1, HAO2, HAO1, PPY, TSPO, ADCYAP1, PCNA,
ELN, GAD2, FGF2, GOT2, PFKM, GOT1, SKAP2, CRYAA, BAG1, GLDC, DCN, PPAN, MMP9, SLC17A6, DNAJC22, BFSP2, MMP2, ACE, AMACR, GSR, ZFPM1, MYB, APOE, NCAM1, CRYGS,
FTL, PPP3R1, VIM, FTH1, MAG, CALM1, CALM3, CALM2, LYZ, PMP22, SP6, LEP, VCL, IL1B, NES, NAA15, HCRT, PNMT, FBXO32, ESR1, TTR, RYR1, TRH, CA4, RICTOR,
HK1, PAX7, CD46, CRYAB, SLC17A7, TRPA1, UGP2, EDA, GAST, TP53, IL6, PRODH, PKM, CRP, MPZ, NDUFB8, AGPS, TNNT2, IAPP, CASP3, PON1, SMUG1, ICAM1, TSC1, P2RX3,
HBA2, GJA8, KRT7, FBN1, MAP2, LRBA, AIF1, F8, ATN1, APP, DNM2, HBA1, MYH2, AKT1, PGR, AVP, AQP4, CHGA, MYLK, TRIM37, TF, TECTA, MNX1, MTM1, DAG1,
AKR1B1, CD79A, ITGA2, RBFOX3, GSTA4, IDH2, GSTA1, CBS, RTN4, PENK, GSTA2, EGFR, PAPSS1, NOS3, CNTNAP1, LARS1, GSTA3, LSM4, SGCA, MYL12A, GAPDH, UTRN, GJA1, VEGFA, PKLR,
GGT1, LAMA2, CD44, CST7, MMD, VWF, NEB, MAPT, IVD, FBLL1, TIMP1, TRPM8, IRF6, OPRM1, MMP1, CALD1, FBL, DES, PIK3C2A, CARTPT, SEMA3A, FGF1, TG, DNTT, CA3,
SCN10A, G6PD, TRPC4AP, LAX1, PLCL1, ATP2A1, NTF4, PDPN, PYY, F3, FBP1, TUBA1A, APOB, VCAN, MTOR, HMOX1, BGLAP, HSPA4, EFS, CNTF, SCN8A, VCAM1, PTH, SPP1, DCX,
CASQ1, IFT122, TRDN, TARBP2, BMP2, TARS1, DYSF, BGN, PRNP, B3GAT1, SDF4, H2AC20, H2AC18, H2AC19, MPO, ETFA, ACTG1, CTSC, KARS1, PLG, CDKN2A, CRYGD, GPX1, GJB6, PRRC2A,
NEFH, GJA3, MANBA, REN, PORCN, PTGS2, ALLC, GRM2, MYF5, GPX4, GPX5, HPGDS, PPP1R17, MLST8, CCL2, LAP3, RNASEH2A, MYF6, CASQ2, PTH2, SEBOX, AXIN2, SYN1, NCAN, CDH1,
NOS1, ACTB, CDH2, MMP12, POLG, GALP, HFE, XPOT, BAX, CHRNA4, ATP12A, ATP4A, GNE, KLK15, ATP11A, GJB1, NFASC, RELN, COG2, NT5E, HAUS6, PPARG, HTR3A, GAN, MAP4,
ACAN, MYL1, ALDH18A1, TPH1, SRMS, PPP1R12A, MGP, MOG, CNTN2, ASTN1, JUN, MASP2, HRAS, ME1, MASP1, KIN, NEFM, GGT2P, GNAT3, PTPRZ1, PAX6, CNR1, TNNI3, DCXR, ITGAM,
LUM, ZNF135, RDH11, GFER, PDGFB, GAD1, MYL2, KRAS, NPPA, HEYL, SLC15A4, ACRV1, EDN1, TIMP2, LRP5, SACS, PPA1, H3-3B, H3-3A, KRT5, GSN, TYR, H3-7, GHRL, EMG1,
ACO2, KRT8, GPI, NPFF, SCG2, TRPV2, PNMA2, SPARC, PTGDR, GRIA1, PABPN1, HMGA1, MN1, NPR1, PRKAR1A, TXN, PTH2R, ACKR1, RTN4R, TJP1, FUS, SGCD, AGRP, PDSS1, PRL,
NLRX1, H4C3, H4C2, H4C1, H4C6, H4C5, H4C4, H4C12, H4C11, H4C9, H4C8, H4C15, H4C14, H4C13, KRT19, H4C16, ELANE, TACR2, AR, ATF3, CA1, P2RX2, CTSD, TERF1, CYP7A1,
CA2, PRX, ANK1, SCN3A, MRS2, CAPN3, PAOX, TNNT1, MUC5B, UCP3, HMGCR, COL1A2, MUSK, SCN9A, SLC6A4, NF1, MAP1B, FLNA, NPHS1, KCNA1, QDPR, NCKAP1, ACTA1, TAP1, SLC2A1,
DDC, CKM, OCLN, FBN2, NRAS, SERPINC1, MME, THY1, MMP3, SP9, GPC3, CACNA1S, UCN, IGSF9, SLC25A16, CCN2, MYH4, SLC6A1, SLC32A1, KRT20, MLX, B2M, TPM2, CTSB, ALK,
NID1, MMP14, GUCY2C, FGF7, IDH1, THUMPD1, HLA-B, MMP7, NRCAM, KRTAP8-1, SCP2, GAA, ASNS, COLQ, CP, ODC1, GDF5, CCKAR, FMOD, ELP1, NCBP1, GSTP1, FOXL2, SUCLG2, ZNF77,
MYOM2, TNNI1, YIPF1, APOA1, PGAM2, TMPRSS2, FSCN1, PPARGC1A, MTMR2, HADH, IFNB1, IL2, CDIPT, TEF, ADH1A, FBXO17, PSEN1, SLC17A8, ME3, RBBP9, MYOT, SRY, GHRH, PPARGC1B, MCM8,
HGS, GABBR1, HMOX2, SERPINE1, CTSA, COL18A1, ADA, HMGA2, LGALS3, MATK, BANF1, FLT1, KLHL27, CYP2B6, LTF, TFRC, EIF4G2, GLS2, SPEG, ME2, TGM1, JMJD6, MFAP2, HAS1, IARS1,
GRM5, SELENON, ITM2B, SARS1, HMGN1, TRPC7, HMGB1, SLC26A2, GDAP1, GLA, PROX1, LIM2, KRTAP11-1, IL1A, GLS, MMP13, CA13, MYEF2, PRTN3, IGFBP3, SGCG, LDLR, AQP1, FKTN, STK10,
POLI, SLITRK1, FOXE3, AMD1, G6PC1, CHRFAM7A, CXCL12, MLC1, FLNC, GRM1, YME1L1, S100B, SPTB, UBA52, CDC42, RPS6KB1, BPGM, FLG, LPL, TPM3, FGFR2, LHB, INA, CLDN5, PNOC,
LSR, LAMB2, MTR, GRIN2B, VARS1, AP2M1, SHBG, MAP9, PER1, RET, RING1, SLK, OXT, PER2, CPB2, FDPS, CD163, PAF1, OGDH, HTR1A, DTNA, NXN, SRC, MMP8, MYL3,
TBP, ANKRD2, CAPNS1, FDFT1, NRTN, ADCY2, MGAT4C, CAMP, TXNL4B, NR3C1, PGAM1, ABAT, TNMD, HIF1A, ENO3, CXCL10, EDNRA, PFN2, H2AB1, H2AB2, NDUFAB1, CD6, EPGN, CARD17P, PTPRM,
PHC2, FTO, SLC16A3, IBSP, MON1A, ARPP21, CARS1, SLC16A4, GH1, RAC3, CX3CR1, RNASE1, DPP4, PTGDS, GRIK1, GRIA4, RAC1, MYRF, SELP, C5AR1, CAV1, FHL1, AP1M2, SERPINB6, CCM2,
PXN, EEF1A1, CCND1, AMPD1, IVL, SIX1, ASL, CD86, HSPD1, BCAN, SYNPR, HSD11B2, PGK1, PFN1, IL10, CDKN1C, LGALS4, CRYBB1, SCN2A, CAV3, NRG1, INSR, CDK5, GML, RNASE3,
TWNK, NAA10, PLA2G1B, PLAU, NPTX2, MVB12A, SUB1, NSA2, GALC, PRLH, SLC30A3, SRM, H2AC8, H2AC4, AK1, WAC, MTF1, TRPV4, THBD, NRP1, PRSS1, SMAD2, TNR, NFAT5, EPHA4,
COL3A1, NADK, LMNA, MYH1, MYBPC3, TLR4, PGRMC1, THEM4, OPRK1, FOLH1, CNP, H2AC14, H2AC7, MYH7, C1S, FBLN5, PAX2, H2AC12, SERPINA2, H2AJ, LPA, IGLL5, BRD1, MET, NEFL,
CAND2, KRT14, MACROH2A2, MYCN, COL1A1, H2AC17, H2AZ2, GRIN2A, H2AC11, WNT10A, HEXA, SLC5A7, CMA1, SLC6A2, LBR, NECTIN1, EIF3M, SERPINH1, MPIG6B, NME2, ELAVL3, GNS, LGALS1, CCL3, PGD,
GALR1, TUB, LSAMP, SLC18A2, COMT, HSP90AA1, TNNT3, EFNA5, PTPRC, F9, BSN, NMS, F7, PROM1, TFAM, NPEPPS, SLC6A16, DSTN, CASK, CX3CL1, CHRM3, ABCB1, SALL4, LORICRIN, OMG,
BCR, SFTPC, CD59, PDGFRA, ADM, FASLG, NFIX, CXCL8, PGP, SHH, PDHX, EIF2AK3, HMGN5, ENTPD5, MACROH2A1, SLC25A3, COCH, CALR, HPR, NPTXR, MMUT, PARP1, GPR152, BMP7, EPB41,
SOX9, VIPR1, MSN, MIB1, SELE, HLA-DMA, NFATC1, CPN1, SLC25A20, KMT2A, CDH4, SPINK1, PROS1, HDC, SYNM, GALR2, CAV2, PYCR1, CST3, SHMT1, CILK1, ESR2, PAH, PHF12, BLOC1S6,
SLC6A12, CAST, TP63, KCNK6, IGF2, COX5A, UGDH, NFIC, HOPX, PNLIP, KIR2DL3, FES, CHRM2, PSAT1, SEPTIN2, SMAD4, PFN4, MDK, CASD1, CRYGB, FRY, CRYBB2, IFITM2, ACO1, TNFRSF11A,
MC4R, AGO1, EEF1A1P6, SLC6A9, SCGB1A1, NKX2-1, CLEC3A, AMY2A, SIX2, CLEC10A, UMPS, SLC6A13, P2RX7, DAND5, BACE1, CXCR3, CTSL, PPBP, CSRP3, TACC3, GCK, FH, MT-ATP8, MRGPRD, FABP3,
ASIC3, ITGA4, HPD, NBPF10, FMN1, POU4F1, CA10, SNAP23, TRIM63, NOS2, CASP9, PPARA, TNFSF13B, PMEL, GYPE, TPI1, SLC6A5, CNOT2, ALG11, WT1, GP6, LIPC, NTRK1, BRIX1, PLS1,
S100A9, PLVAP, LRRC45, FFAR2, FBLN2, TGFB3, MLN, NOC2L, NTN1, RHO, OMD, MKX, SEMA3C, TOP1, SLC25A1, SERPINA4, PDE5A, GSX1, CLEC2B, DRD2, MYBPC2, IFNA1, PRF1, TMEM131, PLN,
LGMN, OLIG2, ADH5, FGFR1, HCRTR1, DYNLL1, ATP2A2, NF2, KCNA2, LDHA, FAT1, MAPK14, IGHV3-30, PHGDH, PGF, CSPG5, HDAC9, CASP8, TBX1, ACKR5, CHGB, GGPS1, KRTCAP3, HAUS8, COASY,
KDR, OPN1LW, CADM1, FASN, CXCL2, TGFB2, PPCS, AURKB, RUNX2, HLA-C, DMPK, L1CAM, EMILIN1, AANAT, CSF2, LST1, MED25, LAMA3, CINP, ITGB3, FOXO1, SHMT2, ASPH, CTSS, AOX1,
SLC6A18, PHLPP1, MBNL1, ATP5MC3, NLRC3, BANF2, DMBX1, MKI67, CENPE, CCR2, STAT3, NPAT, SDC2, SHF, SMPD1, TNFRSF1A, ATIC, GRM7, AAAS, NMU, CXCL9, FFAR3, LATS1, TACR3, ARTN,
B4GALNT2, PF4, SNRK, ATG4C, SOX6, TRPM5, TECR, MUC1, IGF1R, INF2, SFTPD, BIRC5, PIGY, PEG10, ZBTB25, NTSR1, PTGS1, PC, CELA1, CXCL1, HAMP, MACF1, CREB1, KISS1R, CDK1,
SERPINF2, KIR2DL1, ADAMTS2, CFL1, CRYBA2, GJC3, RPIA, ALYREF, TCERG1, RB1, AOC3, KRT18, SLC10A2, KRTAP1-4, CYCS, LIF, CALML3, BMP4, CLDN1, CLU, AVPR2, CLDN11, CNOT8, GLUD1, MYO5A,
GRIK4, SLC5A4, CSTB, GTF2IRD1, SORD, PPP3R2, GJC1, FGF10, CHL1, TCHH, CLDN7, PIN1, STPG1, ID1, EZR, EN1, RYR3, MPI, TAT, SLC6A17, RPL27, SLC7A4, FGD1, CLPB, MYOZ1,
PSD4, NME1-NME2, SAA1, MAOB, CTRC, F12, UCP1, ESAM, NLRP2, KHDRBS3, NDUFB11, UBR5, ADGRV1, MEOX2, SEC24B, SDCBP, SMAD7, RLN3, HRH1, ACSL1, P4HTM, LEPR, TADA3, HK2, PHF1,
ADH4, PSEN2, TFF3, CCNDBP1, CRHR1, ARG1, CAMK2G, POR, XPR1, MYOC, BTNL2, CTNNB1, ROS1, MTSS1, EPHB3, ATM, HHAT, CUL2, COMP, MAFF, SOX10, EN2, SPAG1, PSMD3, OPRL1,
AGXT, CDH5, GRIA2, RAB3D, ARG2, ACAA2, CD36, SRPX2, SLC1A2, STX1A, TNFRSF12A, NDC80, ELL, PNP, SRI, IFNG, F5, UAP1, PRKN, LCK, UBE2K, BAD, SEPTIN5, ENTPD1, RPS19,
OCM2, GIP, IGKV1-17, TLR2, MAPK3, LCA10, SAC3D1, IL1RN, CKAP5, FEN1, SULT4A1, GPHN, MAEA, LDB3, TP53INP1, NAAA, FNTA, ANXA5, ST8SIA2, MOCS2, SS18L1, PTEN, CRLF1, TNFRSF1B, IL2RA,
SLC40A1, LYVE1, GZMB, CD40, SETD2, PER3, CFL2, AMH, COL6A1, AGL, KISS1, HP, INVS, HSPG2, CRYZ, PSMB4, NPB, CRYBA4, EXTL3, ZMYM6, HNRNPDL, BCL2L1, LPP, TGFBI, CDNF,
SLC17A5, GLO1, TMEM11, SFTPB, CHIA, HTN3, WDR20, MLYCD, TK2, HBE1, LRRC4C, SLC49A4, SCARB1, TMOD1, SETD1A, CD5, KNL1, MBTPS1, RGMB, GSTM1, PRB3, DPT, LSS, HMGN2, SLN,
HAND1, NFKBIA, RFXANK, FKBP1A, BLOC1S4, SMC3, KRT1, BRCA1, EVL, MEF2C, GSTM2, NUMA1, DICER1, SCX, SLC5A8, AGER, BCL2, SBF2, ENO1, CIRBP, ROBO3, MUL1, UPRT, TARDBP, AMELY,
ACSS2, LOXL1, TNXB, TNXA, TFDP3, PANX1, RDX, SEMA3F, CCL4, KRTAP1-1, CLEC2A, SAG, APEH, SMAD3, CCKBR, BSCL2, ATP5MC2, EFNA2, HTRA1, UBAC1, NR1D1, EWSR1, COL4A1, LTBP3, DHFR,
ACAA1, CEP135, CCDC27, PITX1, SH3GL2, TNNI2, ATP5MC1, ZHX2, ESCO2, MAOA, CD80, IL4, DSPP, CELA3B, SCN4A, HNRNPC, WDFY2, C1R, ENPEP, GOLPH3, DSG2, EIF4EBP1, HNF4A, BCKDHA, GJC2,
SEMA6A, COX5B, IDS, TCEA1, EGR2, DSC1, EML4, SLC6A20, GBA1, CD82, PTN, SIX3, FKRP, RBM10, ORM2, POLM, ZYX, HCN1, EGR3, HAND2, RPS16, ADORA1, RCN1, FXN, TAS1R1,
HBB, PGC, FLAD1, PPIG, ACAT1, STK38, AMT, DAD1, MID2, LTBP2, SPTBN1, DSG1, NBPF8, KRTAP6-1, UBE4A, TES, MPG, BSG, PTOV1, UCP2, COL13A1, ALAD, EPCAM, SPG7, HSPB8,
ODF2, FA2H, LXN, NETO2, PRAMEF12, SNTB1, GYPA, WAPL, EIF6, CENPA, ENTPD3, PTH1R, TSKU, PI3, PDZD4, KCNJ11, CLN5, TAS1R2, SLC6A15, USP9X, SNTA1, MCHR1, DLL1, FUT4, TRPC1,
P2RX1, EDNRB, AFF2, MFN2, EFEMP1, EFNB2, ANKRD11, KIT, ADI1, NOTCH3, OGT, MTHFD1L, HADHA, DVL1, KRIT1, DHX9, ZFYVE1, SERPINB1, ZW10, OCM, DMRTA1, NOG, CFD, PTCH1, AMELX,
MEF2A, ARHGEF1, ZC3H12D, ANK3, HSPA9, DCC, LCN2, GRM4, SLC6A7, RCAN1, SMOX, AURKAIP1, DGAT2L6, HCN4, HSPA1A, UST, PIP, CLEC4D, GNAS, TKT, HCN2, SP7, IFI44L, CUTC, MMP10,
NCF4, SSR2, CCR5, SLC1A3, IL18, AQP5, GREM2, CYP2E1, F11R, PPP1R14A, CYP4F22, CDKN1A, CTU2, KRT10, TGM2, ARHGDIA, TGFBR2, CFH, KDELR1, OAT, TMBIM6, RARS1, NQO1, ITGB1, SPTAN1,
FHOD1, RPS6, SLC12A3, MECP2, CAPN2, NOTCH4, KCNAB2, SLC6A14, CCL21, ABCG2, LALBA, MARS1, GLRX, IL1R1, DLGAP5, TMSB15A, PGM1, CFTR, SPRED1, MSLN, CCSER2, BDKRB2, ANK2, FOXP3, TCF3,
TYMS, TFAP2A, ADAMTSL4, ZBTB20, ALOX5, RAB17, ANPEP, MYD88, SRRM1, GNRH2, GPX2, SMN2, PNPLA6, ASB2, HEY2, UCN3, SERPINA1, OPA3, TERT, DNAH1, SELL, GRIN2C, TRMU, MUC2, KCNN3,
C1QB, OTOF, APBB1, SLURP1, FOXH1, CYP20A1, MRC1, DDB1, CDH7, DSP, TKFC, SEMG1, ZNF318, CORT, ASRGL1, MLANA, CWC15, CYB5A, PLXNA4, ASMT, ENPP2, ERVW-1, CDSN, NRL, VPS72,
THBS1, MED16, TRAPPC9, CPQ, SDC3, FEV, PCLAF, TIMP3, A1BG, F2RL1, CGA, CDAN1, CDH8, A4GALT, OSTN, FYCO1, FZR1, DAGLA, CR1, SLC16A7, GP5, COL7A1, LCT, FKBP4, MRPS7,
RAMP1, BUB1B, SLC16A8, PEBP1, PSENEN, LIPF, CST4, OR10K1, CD55, EFNB1, CD40LG, WIPF2, RS1, PTPRN2, ENTPD2, SLC6A6, ILK, CLMP, P4HB, CD38, LPCAT3, TREH, CHEK1, MBTPS2, NCR3,
RUNX1T1, SPTLC1, COX4I1, TRIM32, ANGPT1, TPO, PLP1, CYP1A1, HNMT, MRPL49, UROD, C3, PPP3CA, CTNNBIP1, RAPSN, COPB1, MYO10, GAGE12F, IDI1, SLC16A1, SRF, CABIN1, RBMS1, MAPK8, MAF,
GDF6, HMX1, PIGG, TNFRSF25, NEGR1, CCR7, GPC1, ACAT2, PAPSS2, HSD3B1, S100A1, C1orf167, SP8, P4HA1, GPR143, MS4A2, WRNIP1, CLCN1, CDH19, SNRNP40, SECISBP2, CNR2, CSN3, ATP6V0B, SLC8A1,
SDHB, WDR53, P4HA2, SCGN, BBOX1, CSTA, ZKSCAN7, ENG, GLUD2, ERBB4, ABCB4, HSF4, CRYGN, ACTG2, RGMA, SIRT1, GGH, UTS2, CRHR2, SIGLEC10, ISL1, CA6, MMP25, BRCA2, NLRC4,
PKD2L1, BAZ2A, DGAT1, HTT, SCD, PIF1, PRLR, SIX6, ASIC1, SV2A, TRPC3, GNL1, SMN1, SOCS3, RNF34, GFOD2, RPS3A, EPO, SLC30A1, EFNB3, CHAF1A, COPS2, H2AX, PIDD1, KIF15,
EXPH5, GRB2, GCM2, AHNAK, GHSR, DAGLB, PDS5B, SIAE, USF2, PROP1, CLDN3, PPOX, GALR3, CR2, CSN2, PDCD7, CDK4, P2RX4, GPT2, OXTR, RARA, RAG2, TEAD1, GPR176, NOVA2,
PDXK, OPN4, SIX4, OR4F29, MMP11, STIM1, MCAM, RNASE2, ADGRG5, CAPN1, ADH1B, HBD, PICK1, ADCY8, CALHM3, CTNS, GHR, ATXN3, MRM1, GJB2, PTPA, P2RY6, SPDL1, CA8, LGSN,
SGPL1, POLK, FYB1, CALCR, CTBP2, LTBP1, FAP, RPL22, MIXL1, SCARB2, TRPC6, PPEF1, TMEM35A, JAG1, GRHL1, TMTC1, GDF7, STAB2, ZWILCH, TMEM44, PAX3, HRH2, HYLS1, UTP23, ITGAL,
POU4F3, ADRB2, CDK2, MSLNL, STRADB, DDX19B, CLIP1, INPP1, NDUFB4, PRIMA1, LIG3, DCTN1, CALCRL, MRPL58, MSH6, GFRA1, AGAP2, CSAD, PIKFYVE, CD69, ABO, FAM3A, FST, SGTA, AGT,
IL31RA, SLC25A4, LDHAL6A, RANGAP1, GP1BA, CNTNAP2, CFP, DTNB, PRSS3, TXLNG, HTR3B, TPT1, PPT1, DLD, CFB, PRDX5, NME3, REL, NME4, XDH, BBS2, ROCK1, ADGRF2P, UGT1A9, ABRA,
PAFAH1B1, TNFSF10, RAB3A, HES5, SEMA6C, CNBP, LIPE, CA9, METTL13, HM13, PTGIR, SDC1, CD19, DDR1, POU4F2, CANX, DNM1, H2BC26, H2BC18, ABCC1, H2BC9, GLYCTK, VEGFB, UNC13A, H2BC5,
PLXNA2, KRT75, MYL6B, SYCP3, DUT, CKAP2L, PRSS21, SLC8A2, PAICS, GSS, DSG3, ERAS, HMCN2, DST, EDN3, HES2, ATF6, IL31, H2BC1, ADRB1, CA5B, CAMK2B, HLA-A, CHRM1, SHD,
KCNA4, KRTAP19-3, SPSB1, MFAP1, CNGB1, ANO1, FLVCR2, PPP1R12B, CLTC, FECH, UGT1A1, XPNPEP1, COL14A1, OTC, PRG4, ERG, COL6A2, BMP1, APC2, SULT2A1, ENOX1, NMT1, CYGB, RXFP3, NBPF12,
SOS1, ENTPD8, UGT8, NVL, CD163L1, ISYNA1, DDR2, GLP1R, PTGES, CTTN, CRYGC, ATP5PO, STX8, H2BC7, H2BC4, ABCE1, PHF6, HLA-E, IGFBP2, MYH15, HACD1, GJD2, GPANK1, SGK2, MMRN1,
GBE1, ONECUT3, GCNT2, FUT2, NIN, MBD1, SLC7A11, MSTO1, LDHB, PRKCI, NINJ1, MED20, CYREN, PTK7, GPR162, ABCA3, ABCC3, ACTN1, SELENOM, BTG3, OXSM, UBB, S100A4, EPB41L2, BIN1,
MEA1, MYH11, CCNB1, EFEMP2, HCCS, SCG5, NOTCH2NLA, MPV17, HGF, ASIC2, GCNT4, HPSE, NFATC3, NOTCH2, PIMREG, GPT, ARSA, XCL1, TMEM204, CXCR2, CD99, TAC4, MKS1, NPPB, UGT1A7,
ZDHHC22, DDX21, MVK, P2RY2, PSMB8, SAMD8, RPL34, BNIP3, ACTN4, FABP7, DUSP11, KCNJ10, SDF2, CCNA2, NSF, KCNQ2, C16orf82, CCT2, DHH, HPX, ANGPT2, CYP1A2, BRD4, HTR2C, TBCB,
UGT1A10, SLC6A11, IL17A, UGT1A8, VOPP1, CHRNA10, UGT1A5, HLA-DRB5, ATP8A1, PPP1R1B, PDCD10, TPRG1L, UGT1A4, PPARD, NDUFS7, COX8A, ARPC2, PTHLH, CA14, GMPR, OLR1, KAT2B, SNX9, ARL2BP, NTRK2,
ELP2, THOP1, ELF2, IGFBP1, UQCRB, LCAT, SCHIP1, VLDLR, IRS1, EIF5A, MPRIP, ACTN2, OR10T2, MECOM, MCTP1, KRT15, NEUROD1, RHOD, ADK, NDUFS4, EPHA7, ELSPBP1, EPHA3, NAP1L2, KIF11,
SERPINB3, GALE, KIF18B, IFT52, NUMB, ERCC6L, KCNJ9, UBC, CCDC34, CCL20, ROM1, NTN3, SAMHD1, PLAUR, S100A10, MYH8, HJV, SERPINE2, SEPTIN1, TBPL1, FCGR1A, SRGN, SERPINB8, PTPRD, IGFBP5,
KLF10, SLC10A3, NBPF1, TMEM114, JUP, GRN, NARS1, SNCG, FDXR, TUBB, CD3D, IFNA2, RPS27A, RAB1A, CTRL, HPS1, EHMT1, SIL1, FGF6, ADGRE1, PDGFRB, SOX2, H3-5, CYLD, XYLB,
LY75, CCL5, LTB, TNFRSF11B, GYG1, MAP4K5, LAMP2, KRT27, IRX2-DT, CLEC3B, GRID1, GNRHR2, CPB1, VAMP2, EXT1, RHD, FOSL1, MAP1LC3B, APCS, FLII, RELA, KIF2A, SNRNP27, ERBB3, COL2A1,
ATP1A1-AS1, DAXX, MCAT, NUTM1, EXOC7, RAD51, NPY2R, OPA1, FBXL20, VAX2, SEMA5A, CENPS, CYP2D7, CSH2, MYLK3, SLC6A8, UCK1, MIF, PCSK7, IL13, MUSTN1, CMAS, PRKCSH, HMGN3, BZW1,
MYH7B, FLNB, UCKL1, JAG2, IREB2, WFDC13, YJU2B, ESYT1, FCN3, MAP2K4, ARF4, POC1A, PANX3, H3C6, OPRPN, CDK5R1, H3C3, H3C10, H3C1, GLE1, PFDN2, ABT1, NEDD8, EIF3E, SCRT1,
PPME1, GOT1L1, TMEM216, TNPO2, ARF5, HVCN1, TAF9, C1orf174, MDN1, ZNF830, KRT6A, ACACB, STK16, EMX1, SARM1, NHS, NR1H3, ARF6, PRAMEF20, LINS1, FAU, TRMT1, FAR1, PLAC8, LRRC38,
GSDMA, CHMP2A, PMVK, HSPE1, APLF, CAD, SLC71A2, AKNA, PSORS1C2, MKKS, LIPK, SPOCK1, TRIM25, DKKL1, TBL3, PLCH2, EQTN, UBE2D4, RPS15A, NUDC, UXS1, RHOV, PSORS1C1, PTBP1, UBE2E1
